MTFR2 (Homo sapiens): relations recorded in curated interaction databases

MTFR2 interacts with ACTG1 (BioGRID) [PMID 35271311]; AIFM1 (BioGRID) [PMID 34079125]; AKAP1 (BioGRID) [PMID 34079125]; ALAS1 (IntAct/BioGRID) [PMID 25416956]; ATG14 (BioGRID) [PMID 33961781]; CFTR (IntAct) [PMID 35156780, 36012204]; CUL3 (IntAct/BioGRID) [PMID 21145461]; DDIT3 (BioGRID) [PMID 33961781]; DIABLO (BioGRID) [PMID 32877691]; DICER1 (BioGRID) [PMID 24778252]; EXD2 (BioGRID) [PMID 32877691]; EZH2 (BioGRID) [PMID 27634302]; FIS1 (BioGRID) [PMID 32877691]; FKBP8 (BioGRID) [PMID 32877691]; GABBR1 (BioGRID) [PMID 33961781]; GOLGA2 (IntAct/BioGRID) [PMID 25416956]; GUCY1B1 (IntAct/BioGRID) [PMID 28514442, 33961781]; HTRA2 (IntAct/BioGRID) [PMID 31617661]; KLHDC2 (BioGRID) [PMID 26186194, 33961781]; KRT40 (BioGRID) [PMID 33961781]; MAGEA12 (IntAct/BioGRID) [PMID 25416956]; MARCHF5 (BioGRID) [PMID 32877691]; MGST3 (IntAct/BioGRID) [PMID 29568061]; MTCH1 (BioGRID) [PMID 32877691]; MTCH2 (BioGRID) [PMID 32877691].
MTFR2 interacts with NPY2R (IntAct/BioGRID) [PMID 28514442]; OCIAD1 (BioGRID) [PMID 32877691]; PHB2 (BioGRID) [PMID 34079125]; PTH2R (BioGRID) [PMID 33961781]; PXMP2 (BioGRID) [PMID 34079125]; RHOT2 (BioGRID) [PMID 32877691]; RMDN3 (BioGRID) [PMID 32877691]; SCNN1D (IntAct/BioGRID) [PMID 28514442, 33961781]; SIRT1 (IntAct/BioGRID) [PMID 28514442]; SLC25A46 (BioGRID) [PMID 28057766, 32877691]; SLC2A12 (IntAct/BioGRID) [PMID 28514442, 33961781]; SNAPC4 (BioGRID) [PMID 33961781]; SPTB (BioGRID) [PMID 33961781]; TFIP11 (IntAct/BioGRID) [PMID 25416956]; TH (IntAct/BioGRID) [PMID 28514442, 33961781]; TMOD4 (IntAct/BioGRID) [PMID 28514442, 33961781]; TOMM20 (IntAct/BioGRID) [PMID 29568061]; TOMM22 (IntAct/BioGRID) [PMID 29568061]; TRIM23 (IntAct/BioGRID) [PMID 25416956].